Organism: Homo sapiens
Source: ChEA3 tissue library, pancreas
Content: genes co-expressed with the factor in samples of this tissue

Co-expressed genes (300):
PAPSS1, FNBP1L, SMARCAD1, CTNNB1, ELMOD2, CDC42, MAP2K4, ZNF627, GTF2IP4, COPB2, TMEM184C, ATXN7L3B, KLHL7, PCDHA10, PCYOX1, TMTC3, CASK, CEMIP2, TMEM263, LRIG3, DCTN5, EXD2, ZNF616, ARMH4, GCNT4,
SMAD4, MANBA, TCAF1, ATP2B1, FLRT2, TACR3, COG6, INPP5F, PCDHB5, APPBP2, COPA, FBXO38, KLHL9, TMTC4, PGM3, WDR48, LEPROTL1, MFAP3, ZSCAN23, SLC31A1, PABPC4L, DCAF12L2, ZNF649, ZNF322, CDH2,
LRP6, MMUT, ZNF260, PTPRD, HUNK, BNIP3P9, DSC2, TDRD7, TMEM167A, CDH6, ACOX1, NUDT4, ARL5B, WLS, ERLIN2, PRRC1, ENTPD7, PUM1, ENTPD4, TRPC4, PBRM1, PRICKLE2, TP53INP1, EPB41L5, G3BP2,
KDM6A, COPB1, USO1, GYG2, ZKSCAN7, LNX1, ZNF816, MPDZ, APPL2, SELENOP, ZNF610, RPRD1A, DHX40, RP11-359E7.3, HACD3, SORT1, DPY19L3, AGL, PCDHGB4, ANKRD46, MYOZ2, SMAD5, AMOT, ZDHHC21, CAND1,
RELN, TVP23C-CDRT4, SIKE1, MAN2A1, SIM1, STK38L, SKIL, ARMCX2, FZD5, PROX1, CNTN3, FLRT3, KCNJ16, GASK1B, ROBO1, PPP2R3A, TM9SF2, PSEN1, GUCY1A2, TCAIM, MFSD6L, ADAMTS9, KIDINS220, SEC31A, SPART,
COL4A6, CAMK2D, KDM5B, AP5M1, MAGED2, ZNF28, PWWP3B, PXDN, KCTD16, HSD17B4, ARHGAP42, SLC44A3, DIPK2A, MPZL1, PAPOLG, CNN3, ZNF253, VEZT, TEAD2, PCDHGA11, PDE3A, ITGAV, UBTD2, LDAH, CERT1,
GCNT1, CDH1, ZNF252P, OTX2, PROM1, TCAF1P1, CNOT7, NRAS, GSKIP, DUSP16, ZFYVE9, PTAR1, OCLN, ZNF468, RBFOX2, TMEM260, SEPTIN2, RIC8B, ELAPOR2, NEO1, CREB1, KDM4A, ACSS3, LIN28A, PCDHA6,
RAB11FIP4, SGPL1, NWD2, SMARCA5, IPO5P1, C5, TNKS, EXOC4, DSP, PCDH10, SPIN1, GDI2, BBS9, UBA6, LONRF1, UNC5D, LEMD3, FAM120B, FOCAD, TUBA1A, YTHDF3, ASCC3, TSPAN6, ZIK1, LAPTM4B,
COL25A1, MED23, IREB2, CCDC141, PIGN, EIF2AK3, LAMC1, TMEM144, TENM3, MYO1B, CLCN3, RAB33B, EXOC5, SSR2, PTPRG, SYTL5, KAT14, GSTCD, PCDHAC1, RAD23B, SCN9A, ZNF852, ZNF189, DPH3, MPRIPP1,
ARMCX3, ALDH18A1, LAMA1, ATP8B2, TGFBR1, TRMT10A, PCDHA8, MEX3C, ETNK1, MYH10, FIG4, TSPYL3, SALL2, C5orf24, PLEKHA8, TRIM24, GRIP1, CDK14, FBN3, ZNF286A, AASS, LNX2, ENAH, ADGRL2, EXOC6B,
UNC13B, IVNS1ABP, OSTC, TP53BP1, TNFRSF19, NLGN4X, CSNK1G1, CTD-2005D20.1, PPP4R2, DCDC2, SETMAR, POLR2B, SINHCAF, GJA1, ACTC1, HSDL1, DPYSL3, PRKD1, FREM2, SLC2A3, BTRC, CYP39A1, HEPH, ANGPT2, JADE1,
CLTC, NAT1, MAGED4B, SERINC5, C8orf48, FRS2, KIAA0232, APAF1, PCDHB2, CSDE1, GSR, RDH11, ZFYVE16, ARFIP1, ADGRA3, ZFP62, YIPF5, CHSY3, FAM47E-STBD1, SEC22B, EIF4EBP2, SPOPL, WDR82, MEGF9, CD24

Transcription factor: ZNF561 (zinc finger protein 561)
